Curated gene-disease associations, DisGeNET
Organism: Homo sapiens

Congenital myopathy with myasthenic-like onset: RYR1
Congenital neutropenia, myelofibrosis, nephromegaly syndrome: VPS45
Congenital nystagmus: AHR, ATF6
Congenital omphalocele: CHRNA7, PCSK5
Congenital pontocerebellar hypoplasia type 7: TOE1
Congenital pontocerebellar hypoplasia type 8: CHMP1A
Congenital porencephaly: COL4A1, COL4A2
Congenital posterior urethral valves: BNC2
Congenital ptosis: ZFHX4, COL25A1
Congenital pulmonary arteriovenous malformation: ACVRL1
Congenital reticular ichthyosiform erythroderma: KRT10, KRT1
Congenital retrognathism: PRRX1
Congenital secretory diarrhea, sodium type (disorder): SPINT2, SLC9A3, GUCY2C
Congenital supravalvular aortic stenosis: ELN
Congenital thrombotic disease, due to Protein C deficiency: PROC
Congenital vertical talus, bilateral: HOXD10
Congestive Ophthalmopathy: PTGS2, SCD
Conjugate Nystagmus: RPGRIP1
Conjunctival Diseases: DAPK1
Conn Adenoma: PRKACB
Constrictive Bronchiolitis: IFNG
Contiguous Abcd1-Dxs1375e Deletion Syndrome: BCAP31, ABCD1
Continuous Muscle Fiber Activity, Hereditary: KCNA1
Contracture of joint: TOR1AIP1
Conus Medullaris Syndrome: PLAT, CCL2, TNF
Convergence Nystagmus: RPGRIP1
Convulsions, Benign Familial Infantile, 1: KCNQ2
Coralliform cataract: CRYGD
Corneal Diseases: IGF1, TAC1, ZNF469
Corneal Dystrophy, Congenital Stromal: DCN
Corneal Dystrophy, Juvenile Epithelial of Meesmann: KRT12, KRT3
Corneal Dystrophy, Lattice Type IIIA: TGFBI
Corneal Neovascularization: VEGFA, FGF2
Corneal Scar: ALDH3A1
Corneal Ulcer: NGF, SERPINF1
Corneal dystrophy, Fuchs' endothelial, 1: COL8A2
Corneal dystrophy, Lattice type 3: TACSTD2
Corneal dystrophy, epithelial basement membrane: TGFBI
Coronal craniosynostosis: TCF12
Coronal synostosis: CDC45
